Myeloid cell, Rectum
Homo sapiens, CellMarker 2.0

Cell Ontology: CL:0000763
Papers: Single-Cell Transcriptional Survey of Ileal-Anal Pouch Immune Cells From Ulcerative Colitis Patients. Gastroenterology 2020 (PMID 33359089)
Tissue: Rectum
Condition: normal

Marker genes (2):
- CCL4 (C-C motif chemokine ligand 4): experiment (PMID 33359089)
- CXCL8 (C-X-C motif chemokine ligand 8): reported as IL8; experiment (PMID 33359089)
